Phenotype: increased CD8-positive, CD25-positive alpha-beta T cell number
Species: Mus musculus
Database: Mouse Genome Informatics, Mammalian Phenotype annotations of single-gene genotypes
Description: increase in the number of CD8-positive alpha-beta T cells expressing the activation marker CD25
Identifier: MP:0013890
Parent terms: is a increased CD8-positive, alpha-beta T cell number; is a abnormal CD8-positive, CD25-positive, alpha-beta T cell number

Genes whose perturbation gives this phenotype (3):
- Btbd3 (BTB domain containing 3): Btbd3<tm1b(EUCOMM)Hmgu>/Btbd3<tm1b(EUCOMM)Hmgu>
- Lgr5 (leucine rich repeat containing G protein coupled receptor 5): Lgr5<em1(IMPC)Kmpc>/Lgr5<+>
- Aldh1l2 (aldehyde dehydrogenase 1 family, member L2): Aldh1l2<em1(IMPC)Kmpc>/Aldh1l2<em1(IMPC)Kmpc>
